negative regulation of cell differentiation (GO:0045596)
Rattus norvegicus, miEAA, GO Annotations indirect mature

microRNAs (11):
rno-miR-127-3p, rno-miR-652-3p, rno-miR-34a-3p, rno-miR-203a-3p, rno-miR-200a-3p, rno-let-7a-5p, rno-miR-29b-3p, rno-miR-34a-5p, rno-miR-18a-5p, rno-miR-124-3p, rno-miR-290
